Organism: Homo sapiens
Source: Harmonizome dataset DisGeNET Gene-Phenotype Associations
Set type: phenotype
Association: gene-phenotype associations curated from genetic association studies
Measurement: genetic association by data aggregation from genome-wide association and other genetic association studies

Genes (575):
ABCA1, ABCB1, ABCD4, ABCG2, ABL1, ABO, ACAD8, ACAD9, ACD, ACHE, ACTB, ACTN1, ADAMTS13, ADH1B, AFP, AICDA, ALB, ALDH2, ALG8, ALOX5, ANKRD11, ANKRD26, ANXA2, AP3B1, APBB3,
APOE, APOH, AQP1, ARHGAP31, ARHGEF40, ARPC1B, ARVCF, ASGR1, ASPG, ASXL1, ATN1, ATP7A, ATP7B, ATRX, B2M, BAAT, BCHE, BCL10, BCL2, BCL2L1, BCOR, BCR, BLOC1S6, BRCA1, BRCA2,
BRIP1, BTBD8, BTG3, BTK, BTNL2, C1GALT1, C1QA, C1R, C3, CA2, CACNB3, CALR, CASP10, CAT, CBLIF, CCL2, CCL5, CD209, CD247, CD34, CD36, CD40LG, CD44, CD46, CD47,
CD81, CDA, CDAN1, CDC20, CDC42, CDKN1C, CDKN2B, CEACAM5, CFB, CFH, CFHR1, CFHR3, CFI, CHEK2, CHRD, CHRNE, CIT, CLCN7, CLEC1B, CLTA, COG1, COG4, COG6, COL4A5, COMT,
CORIN, COX8A, CP, CPB2, CRISP2, CRLF2, CRP, CSF2, CSF3, CSF3R, CSN1S1, CTC1, CTLA4, CXCL1, CXCL10, CXCL12, CXCL2, CXCL8, CXCR4, CYCS, CYLD, CYP2C8, CYP3A4, DCK, DCLRE1C,
DCPS, DDIT3, DDRGK1, DDX53, DERL1, DGKE, DGUOK, DHFR, DKC1, DLL4, DNAAF9, DNAJC21, DNASE1, DNM2, DOCK6, DPYD, DUOX1, DUOX2, E2F1, EFL1, EFNA5, EGFR, EIF6, ELANE, ELF3,
ELN, ELOVL4, EMP1, EOGT, EPO, ERBB3, ERCC1, ERCC4, ERCC6L2, ESCO2, ETS1, ETV6, F10, F2, F2R, F3, F8, FANCA, FANCB, FANCC, FANCD2, FANCE, FANCF, FANCG, FANCI,
FANCL, FANCM, FAS, FASLG, FBL, FBN1, FCER1G, FCGR2A, FCGR2B, FCGR2C, FCGRT, FGA, FGF4, FGFR1, FGFR2, FHL3, FIP1L1, FLI1, FLII, FLNA, FLT1, FOLH1, FOXP3, FUNDC2, FYB1,
G6PC3, GALE, GAS6, GATA1, GATA2, GBA1, GEM, GFI1B, GGH, GGT1, GGTLC1, GGTLC3, GNA14, GNE, GP1BA, GP1BB, GP5, GP6, GP9, GPT, GSC, GSTM1, GSTP1, GTF2I, GTF2IRD1,
GUCY1A1, HBB, HDAC9, HGF, HIF1A, HIRA, HLA-A, HLA-B, HLA-DPA1, HLA-DQB2, HLA-DRB1, HLA-DRB3, HLCS, HMOX1, HP, HPS5, HPSE, HSP90B1, HSPG2, HYOU1, IDUA, IFIH1, IFNA1, IFNA13, IFNA2,
IFNAR1, IFNG, IFNL3, IKZF1, IKZF5, IL10, IL11, IL17A, IL17F, IL2, IL22, IL2RA, IL3, IL4, IL4I1, IL4R, IL6, IL9, IRAK1, IRF2BP2, IRF7, ITGA2, ITGA2B, ITGB2, ITGB3,
ITK, ITPA, IVD, JAK1, JAK2, JAM3, JMJD1C, KDM1A, KDR, KDSR, KIF15, KIR2DS2, KIT, KLK3, KMT2B, KMT2D, KRT20, LARS2, LAT, LIG4, LILRA3, LMBRD1, LOC102724197, LRBA, LTA,
LYST, MAD2L1, MAD2L2, MALT1, MASTL, MBL2, MCC, MDM2, MECOM, MGMT, MMAA, MMAB, MMACHC, MME, MMRN1, MMS19, MMUT, MOCOS, MPI, MPIG6B, MPL, MPO, MRTFA, MS4A1, MSR1,
MT1E, MTHFD1, MTHFR, MTOR, MTX1, MVK, MXI1, MYH10, MYH9, MYL9, MYORG, NAAA, NABP1, NBEAL2, NBN, NCAM1, NCR1, NFE2, NFRKB, NHEJ1, NHP2, NIPBL, NLRP1, NOP10, NOS1,
NOS2, NOS3, NOTCH1, NOTCH3, NPC1, NPM1, NR1I2, NRAS, NSUN2, NT5C2, NUMA1, OCLN, OCRL, OR2AG1, OSTM1, PADI4, PAEP, PALB2, PARN, PCCA, PCCB, PDCD1, PDGFB, PDGFRA, PDGFRB,
PDPN, PECAM1, PEPD, PF4, PHGDH, PIK3C2A, PIK3CA, PIK3CB, PIK3CD, PLAU, PLEK, PLG, PML, PMM2, PNLIP, POMP, POU2F1, PRAM1, PRAME, PRB2, PRDX1, PRDX2, PRDX6, PRF1, PRKACG,
PRKAR1A, PRKCQ, PRKG1, PROC, PRPF31, PRSS27, PRSS55, PSAP, PSMB4, PSMB8, PSMB9, PTGS2, PTPA, PTPN11, PTPN22, PTPRC, PTPRJ, PVR, RAC2, RAD51, RAD51C, RAG1, RAG2, RARA, RASA3,
RASGRP1, RASGRP2, RBM8A, RBPJ, RETN, RFWD3, RHOF, RNASEH2A, RNASEH2C, RNF34, RNPC3, RO60, RREB1, RRM1, RTEL1, RUNX1, S1PR4, SALL4, SAMD9, SAMD9L, SAMHD1, SARS2, SBDS, SBF2, SC5D,
SCARB2, SCT, SEC24C, SELP, SEPTIN5, SERPINE1, SERPINF1, SERPINF2, SESTD1, SF3B1, SH2B2, SH2D1A, SH3BP4, SLC17A5, SLC19A2, SLC20A2, SLC22A1, SLC25A10, SLC28A1, SLC29A1, SLC35A1, SLC46A1, SLC52A2, SLC7A7, SLCO1B1,
SLCO1B3, SLFN14, SLURP1, SLX4, SMAD4, SMARCAL1, SMCP, SNX10, SOAT1, SOCS1, SOCS3, SP110, SPARC, SPHK2, SPP1, SPZ1, SRA1, SRC, SRF, SRP54, SRSF2, STAG2, STAT1, STAT3, STAT4,
STAT5B, STIM1, STOX1, STT3B, STX11, STX2, STXBP2, SYK, TALDO1, TBL1XR1, TBX1, TBXA2R, TBXAS1, TCN2, TERT, TET2, TFRC, TGFB1, TGS1, THBD, THBS1, THPO, TINF2, TLR2, TLR4,
TLR7, TLR9, TMEM165, TNF, TNFRSF10A, TNFRSF11A, TNFSF11, TNMD, TP53, TPMT, TPO, TREM1, TREX1, TRIM21, TRIM25, TRIM33, TUBB1, TYMS, UBASH3B, UBE2T, UFD1, UGT1A1, UROS, USB1, USP18,
VPS33A, VPS45, VWF, WAS, WDHD1, WDR1, WDR18, WFS1, WIPF1, WRAP53, WT1, XDH, XIAP, XPO1, XPR1, XRCC1, XRCC2, XYLT2, YARS1, YARS2, ZBTB16, ZC4H2, ZFP36, ZFPM1, ZNF85

Gene list: Thrombocytopenia
A blood platelet disease characterized by low a platelet count in the blood. (Human Disease Ontology, DOID_1588)
Link: https://www.disgenet.org/browser/0/1/0/C0857305
